Gene class: Blood group antigen
Species: Homo sapiens
Database: Human Protein Atlas

Genes (31):
- B3GALNT1 (beta-1,3-N-acetylgalactosaminyltransferase 1 (Globoside blood group))
- XK (X-linked Kx blood group antigen, Kell and VPS13A binding protein)
- BSG (basigin (Ok blood group))
- AQP1 (aquaporin 1 (Colton blood group))
- KEL (Kell metallo-endopeptidase (Kell blood group))
- CD44 (CD44 molecule (IN blood group))
- GYPB (glycophorin B (MNS blood group))
- SLC14A1 (solute carrier family 14 member 1 (Kidd blood group))
- RHD (Rh blood group D antigen)
- ART4 (ADP-ribosyltransferase 4 (inactive) (Dombrock blood group))
- RHCE (Rh blood group CcEe antigens)
- AQP3 (aquaporin 3 (Gill blood group))
- SLC4A1 (solute carrier family 4 member 1 (Diego blood group))
- CD151 (CD151 molecule (Raph blood group))
- XG (Xg glycoprotein (Xg blood group))
- ACKR1 (atypical chemokine receptor 1 (Duffy blood group))
- GYPA (glycophorin A (MNS blood group))
- GYPC (glycophorin C (Gerbich blood group))
- C4B (complement C4B (Chido/Rodgers blood group))
- FUT2 (fucosyltransferase 2 (H blood group))
- FUT3 (fucosyltransferase 3 (Lewis blood group))
- CD55 (CD55 molecule (Cromer blood group))
- ERMAP (erythroblast membrane associated protein (Scianna blood group))
- ICAM4 (intercellular adhesion molecule 4 (Landsteiner-Wiener blood group))
- CR1 (complement C3b/C4b receptor 1 (Knops blood group))
- SMIM1 (small integral membrane protein 1 (Vel blood group))
- PIEZO1 (piezo type mechanosensitive ion channel component 1 (Er blood group))
- C4A (complement C4A (Chido/Rodgers blood group))
- ACHE (acetylcholinesterase (Yt blood group))
- FUT1 (fucosyltransferase 1 (H blood group))
- BCAM (basal cell adhesion molecule (Lutheran blood group))
